Trim ubiquitin ligases (E3-TRIM)
Drosophila melanogaster, FlyBase gene groups

Identifier: FBgg0000182
Parent terms: subgroup of Ring domain e3 ubiquitin ligases (E3-RING)

Members (5):
mei-P26 bon tn CG8419 Trim9
